Organism: Mus musculus
Source: TFLink, small-scale evidence

Targets (3):
- Ccl25 (C-C motif chemokine ligand 25): inferred by curator [TRRUST]; PMID 29087512, 16517733
- Cdx2 (caudal type homeobox 2): inferred by curator [TRRUST]; PMID 29087512, 19725873
- Mafb (MAF bZIP transcription factor B): inferred by curator [TRRUST]; PMID 21098558, 29087512

Transcription factor: Cdx1 (caudal type homeobox 1)
